GO term: carbonyl reductase (NADPH) activity
Species: Pseudomonas aeruginosa PAO1
Database: Gene Ontology annotations
Description: Catalysis of the reaction: a secondary alcohol + NADP+ = a ketone + H+ + NADPH.
Identifier: GO:0004090
Parent terms: is a alcohol dehydrogenase (NADP+) activity
Aspect: molecular function
Evidence codes: IDA direct assay; IEA electronic annotation

Genes annotated directly (2):
- PA4079 (short-chain dehydrogenase): enables, IDA PMID:28524228
- rmd (oxidoreductase Rmd): enables, IEA
